Organism: Homo sapiens
Source: Rat Genome Database disease ontology annotations
Evidence codes: IAGP association of genotype and phenotype

Genes annotated directly (1):
- CNOT3 (CCR4-NOT transcription complex subunit 3): IAGP from ClinVar; IAGP from OMIM; IAGP from ClinVar PMID:17576681; 3 more

Disease: Intellectual Developmental Disorder with Speech Delay, Autism, and Dysmorphic Facies
Identifier: DOID:9008787
Synonyms: IDDSADF
Parent terms: is a intellectual disability; is a autistic disorder; is a Facies; is a Language Development Disorders
